MP_ABNORMAL_EMBRYO_TURNING
Mus musculus, MSigDB 2026.2.Mm, Mammalian Phenotype Ontology

atypical axial rotation of the germ layers of the embryo during the primitive streak/early somite stage during which the curvature of the entire trunk region is normally reversed and the neural ectoderm moves to the convex region and the midgut region becomes located in the concave region

Exact source: MP:0001700

Members (254):
Mpi, Junb, Bcor, Ift172, Ppox, Pibf1, Rfx3, Ints10, Dbn1, Rfc1, Enpp2, Tmem70, Cdh5, Pitx2, Ptpn11, Lmo2, Mdfi, Dnaaf2, Cdh2, Slc30a9, Bmp8b, Zfp949, Phgdh, Ift122, Folr1,
Srd5a3, Mdh2, Dnmt1, Tjp1, Prkar1a, Det1, Cd2bp2, Strap, Supt20, Gatad2a, Dync2li1, Atp1b1, G6pdx, Zmym2, Ndufs7, Sufu, Uggt1, Chp1, Rev3l, Bicral, Cars2, Invs, Ipmk, Ehbp1, Tlk2,
Dph3, Plpp3, Stk11, Arnt, Nckap1, Pkd2, Procr, Rnf111, Rbbp7, Ptpn12, Hira, T, Ss18, Cited2, Chd7, Qki, Myc, Mmachc, Wasl, Ubtf, Aldh1a2, Mbd4, Urm1, Smo, Trim28,
Kmt2b, Eloa, Tal1, Mgat1, Hacd2, Traf7, Kif5b, Alg13, Myrf, Hyls1, Dhx29, Paxip1, Arf4, Cluap1, Clcc1, Apc, Cdk8, Nog, Tbx6, Tbx20, Crb2, Rttn, Vcan, Foxf1, Axin1,
Cep41, Sox17, Nodal, Cmtr2, Rgl1, Uqcc3, Ptprb, Csk, Arpc5, Epb41l5, Tead1, Kif3b, Rad1, Tedc2, Ift43, Bicc1, Cpap, Cripto, Kdm2a, Kdm6a, Ccnf, Disp1, Opa1, Ptk7, Ckap5,
Smg1, Isyna1, Zfp710, Zeb2, Ift57, Pigq, Txnrd1, Nr6a1, Pabir1, Dhx30, Arhgef7, Pdpk1, Numb, Gmeb2, Ankmy2, Polg2, Ppp1r35, Rad9a, Dll1, Dap3, Pdhb, Mks1, Pgp, Setd2, Scrib,
Ptk2, Hus1, Wdr35, Rdh10, Psmg1, Ift52, Pdgfra, Rrn3, Pcgf1, Ovol2, Vps54, Ubr5, Kif3a, Kctd5, Vangl2, Dad1, Lhx1, Kdm8, Fn1, Furin, Greb1l, Alg5, Nsmce2, Flrt3, Tfg,
Poglut1, Cep20, Bmp4, Faf2, Kat7, Slc31a1, Smad5, Dsp, Mesp1, Zic3, Gcn1, Commd1, Ints15, Has2, Huwe1, Romo1, Dppa1, Yap1, Pkn2, Gm42742, Cubn, Asf1a, Dlg3, Usp9x, Got2,
Rprd2, Sass6, Vrtn, Diaph3, Hgs, Ndufb5, Psmd4, Rad51d, Pcnp, Pkd1l1, Zfat, Slc34a2, Sp2, Itga5, Cfc1, Nadk2, Krit1, Ctbp2, Otud5, Mthfd1l, Elp1, Ttbk2, Smad1, Pnpla6, Dph1,
Ipo9, 4933427D14Rik, Tgds, Ift88, Dennd1a, Bmp2, Ep300, Usb1, Tcof1, Pole2, Ankrd11, Zfp568, Megf8, Tmed2, Pten, Actr5, Nphp3, Flt1, Cyp26a1, Rbl2, Alg8, Sfmbt2, Ilk, Glmn, Rapgef2,
Rps6ka6, Tdg, Hand1, Mtor
